Organism: Drosophila melanogaster
Source: Alliance of Genome Resources disease annotations
Evidence codes: IEA electronic annotation

Associated genes (1):
- AlaRS (Alanyl-tRNA synthetase): implicated via orthology, IEA based on AARS1 (Hsa)

Disease: Charcot-Marie-Tooth disease axonal type 2N
A Charcot-Marie-Tooth disease type 2 that has material basis in heterozygous mutation in the AARS gene on chromosome 16q21.
Identifier: DOID:0110177
Synonyms: autosomal dominant Charcot-Marie-Tooth disease type 2N; axonal Charcot-Marie-Tooth disease, autosomal dominant, type 2N; axonal Charcot-Marie-Tooth neuropathy, type 2N; CMT2N
Parent terms: is a Charcot-Marie-Tooth disease type 2; is a autosomal dominant disease
